adult subesophageal zone
Drosophila melanogaster, Alliance of Genome Resources curated wild-type expression

Neuropil mass below the esophagus in the adult brain. It encompasses the gnathal ganglion, the prow and the saddle.

Identifier: FBbt:00110639
Synonyms: SEZ
Parent terms: is a subesophageal zone; part of adult central brain
Child terms with annotated genes: adult gnathal ganglion (126); adult gnathal ganglion (126); prow (9); saddle (21); cell body rind of adult subesophageal zone (1); adult sensory region of subesophageal zone (26)

Genes expressed here (30):
- Gr5a (Gustatory receptor 5a): (adult stage, in situ reporter) PMID:25702577; (adult stage, in situ reporter) PMID:27478019
- Gr93d (Gustatory receptor 93d): (adult stage, in situ reporter) PMID:28535667
- CCHa1 (CCHamide-1): (adult stage, immunohistochemistry) PMID:30246807
- Gr57a (Gustatory receptor 57a): (adult stage, in situ reporter) PMID:28535667
- Tmc (Transmembrane channel-like): (adult stage, in situ reporter) PMID:27478019
- Gr64b (Gustatory receptor 64b): (adult stage, in situ reporter) PMID:25702577
- Dh44-R1 (Diuretic hormone 44 receptor 1): (adult stage, in situ reporter) PMID:28669757
- Gr64c (Gustatory receptor 64c): (adult stage, in situ reporter) PMID:25702577
- Slob (Slowpoke binding protein): (adult stage, in situ reporter) PMID:24133277
- Gr64f (Gustatory receptor 64f): (adult stage, in situ reporter) PMID:25702577
- Gr64e (Gustatory receptor 64e): (adult stage, in situ reporter) PMID:25702577
- Gr68a (Gustatory receptor 68a): (adult stage, in situ reporter) PMID:26083710
- Mip (Myoinhibiting peptide precursor): (adult stage, RNA in situ) PMID:26948873; (adult stage, in situ reporter) PMID:26948873; 1 more
- Ddc (Dopa decarboxylase): (adult stage, in situ reporter) PMID:21206762
- Gr23a (Gustatory receptor 23a): (adult stage, in situ reporter) PMID:28535667
- Tdc2 (Tyrosine decarboxylase 2): (adult stage, in situ reporter) PMID:21206762
- Gr2a (Gustatory receptor 2a): (adult stage, in situ reporter) PMID:28535667
- nemy (no extended memory): (adult stage, in situ reporter) PMID:19064935
- Gr61a (Gustatory receptor 61a): (adult stage, in situ reporter) PMID:25702577
- InR (Insulin-like receptor): (adult stage, immunohistochemistry) PMID:27612383
- natalisin (natalisin): (adult stage, in situ reporter) PMID:23980168
- Ir76b (Ionotropic receptor 76b): (adult stage, in situ reporter) PMID:27145030; (adult stage, in situ reporter) PMID:28099851
- Ir94e (Ionotropic receptor 94e): (adult stage, in situ reporter) PMID:30315166; (adult stage, in situ reporter)
- AstA (Allatostatin A): (adult stage, in situ reporter) PMID:30719975
- Gr43a (Gustatory receptor 43a): (adult stage, in situ reporter) PMID:23178127
- Gr66a (Gustatory receptor 66a): (adult stage, in situ reporter) PMID:27145030
- AkhR (Adipokinetic hormone receptor): (adult stage, immunohistochemistry) PMID:27612383; (adult stage, in situ reporter) PMID:27612383
- Dh44 (Diuretic hormone 44): (adult stage, in situ reporter) PMID:28669757; (adult stage, in situ reporter)
- NPF (neuropeptide F): (adult stage, immunohistochemistry) PMID:19837040
- VGlut (Vesicular glutamate transporter): (adult stage, in situ reporter) PMID:29502953

Further genes annotated to more specific terms (134):
2mit, 5-HT2A, alpha-Cat, apt, Arc1, ATPsynO, beat-Vc, BNIP3, btd, Burs, Cam, Capr, Cat, CG1640, CG1648, CG2003, CG42342, CG42748, CG6724, CG9338, ChAT, Chchd2, chrb, CRAT, CtsB,
CtsF, dally, Dfd, Dh31, dlg1, dnc, Dop1R1, DopEcR, drl, dsx, e, Eaat2, esg, Ets96B, ey, Fas3, fax, Fim, for, fz2, gb, Gfrl, Gr32a, Gr47a, Gs2,
HisCl1, HisRS, Hrb98DE, hth, IA-2, Ih, Ilp2, Ilp7, Ir68a, Ir93a, jus, kis, Klp54D, Ktl, larp, Lasp, Lkr, Lsd-2, Mef2, Mocs1, Mondo, mRpS9, nab, nAChRalpha6, nAChRalpha7,
NaCP60E, Nep2, Nlp, nompC, nonA, Npl4, nrv1, nrv2, Nrx-IV, Oamb, Obp19d, Octbeta3R, Paics, path, Pdcd4, Pde11, Pdfr, ph-p, PICK1, Poxn, ppk, ppk23, ppk29, pros, prt,
Pss, Pxn, RhoGAP18B, sca, Scr, Sec61alpha, SerT, shot, SLC5A11, slgA, smash, sNPF, srl, ss, Sytbeta, Tab2, tank, tap, Tbh, TfAP-2, Tis11, TkR86C, TkR99D, Tm1, trpl,
TyrR, Ubx, Ugt36D1, VGAT, Vha16-1, Vmat, vvl, yuri, zfh1
